Transcription factor: ATF6B (activating transcription factor 6 beta)
Species: Homo sapiens
Database: ChEA3 tissue library, lymphatic
Content: genes co-expressed with the factor in samples of this tissue

Co-expressed genes (300):
SUPT5H, ILF3, CNPPD1, TYK2, PPIL2, RANBP3, NAA40, SF1, SNRPA, SRRT, CDK11B, NELFA, NUP210, MED25, RNPS1, LIMD2, CYBC1, CSK, ZMIZ2, TACC3, NSUN5P1, SAMD10, RABL2B, USP4, DENND1C,
SLC35H1, POLR2J4, RP11-22B23.1, RABL2A, DDX11, SNRPA1, DTX2, CARMIL2, CNPY3, SUPT7L, KCNAB3, RBM22, GRIPAP1, ZNF384, POM121, FBXO41, GDI1, DENND4B, SMARCD1, CIAO1, UBE2G2, USP21, TNIP1, EHD1, RBM10,
DHX16, PRR3, ZNF317, TRIM26, CCM2, SF3B4, ARHGAP4, TRABD, C6orf136, CPT1B, APOBEC3C, TAP2, WASH2P, WRAP73, NFATC2IP, GOLGA8B, PRR14, CCDC137, CPSF7, SIRT7, CBLN3, ARHGAP30, ZC3H18, APBB3, VAMP2,
STX16, TUBGCP6, RP11-2C24.9, HLA-B, CDK5RAP3, ARFGAP2, DRG2, SIRT3, RAB4B, CCHCR1, AC093838.4, PNKP, CCDC97, SLC75A1, DDX39A, SF3A1, CORO1A, UBE2I, ZNF580, VARS2, SEPTIN1, OSGEP, EEFSEC, CRTC2, TAF6,
CHERP, ATIC, MAN2B2, SYVN1, EPS15L1, IL18BP, UNC13D, CARD11, BUD23, CHTF18, SH2B1, PPP1R18, AP5Z1, ATP5MC2, PYGO2, ERCC3, SLC35A4, SMG7, AAAS, COL9A2, BAG6, STAT6, CMTR1, STRADA, GPSM3,
ATG4B, LASP1, ERCC1, CYB561A3, WDR91, CHKB-CPT1B, ELK1, HDAC6, NADSYN1, DHPS, KLHDC4, TTLL3, RPL8, PRPF38B, FERMT3, SYMPK, LIG1, LIMK1, VAMP1, SLC25A6, MTHFSD, CDK11A, MED15, NPIPB5, HLA-DMA,
DEF6, IGHMBP2, SHLD1, NUP85, ACIN1, SUGP2, TCHP, ACTB, HLA-C, DDX51, ATP2A3, TMEM86B, HCLS1, LSP1, ATPAF2, GPANK1, RALY, BANF1, OSBPL7, BAX, SF3A2, ARHGAP27, UCP3, DXO, BRD2,
RNF44, ARHGEF1, SETD1A, GAK, CENPT, MAP4K1, MIGA2, KCND1, MEN1, LBHD1, GGA3, TRMT2A, DCAF15, STXBP2, TMUB1, PDAP1, AGER, NCF1B, SYTL1, PARVG, MRM1, MICAL1, MCOLN2, ANAPC2, ICAM3,
FCHSD1, TMEM80, FIZ1, ARHGDIA, DAXX, NSUN5, CLK2, ASCC2, NCF1C, RP11-274B21.4, MRPS25, SSU72, HPS1, SP2, GLYR1, HDAC1, B4GALT3, CERS5, YJU2B, TRMU, BTN2A1, ZDHHC8, RP11-231C14.4, IRF9, PYCR2,
TOP3B, PRRC2A, MSH5, AKAP17A, NAT10, HLA-DOB, WDR6, MED29, ARL16, HLA-DMB, RBM38, TSC22D4, SEPTIN6, TXN2, TIMM17B, TNK2, SEC24C, SHKBP1, MPV17, HIRIP3, POM121C, PSD4, HDAC10, POLM, APEX2,
TMEM243, HLA-A, MAU2, MT-CO1, DNASE2, OGG1, PACC1, TRIM46, ZBTB48, TRAPPC14, MBD1, PPIH, ITPA, DPM2, METTL3, PPP1CA, INTS6L, NUDT1, ARPC3, CCDC88B, CNN2, NPIPB11, MYO1G, SARS2, HMGB2,
SMN2, BABAM1, MSTO2P, RBM14, ATP13A1, MCM5, NCF1, NAGK, SMARCB1, SMG9, NSUN5P2, PI4KB, SRSF2, DYNLT2, MYD88, CXXC1, KCTD13, CD37, FBXO46, TMC8, UBQLN4, OXA1L, ADPGK, MVD, RRP9
